Organism: Mus musculus
Source: miEAA, GO Annotations mature

microRNAs (2):
- mmu-miR-17-5p
- mmu-miR-21a-5p

microRNA set: positive regulation of blood pressure (GO:0045777)
